Gene set: PMC9169495-cd-21-0813 Supplementary Methods And Figures suppst1-st10.docx-11-AKT2 AKT2
Species: Homo sapiens
Database: Enrichr library Rummagene kinases
Study: PMC9169495
Set type: gene sets mined from supplementary tables of open-access papers
Resource: https://rummagene.com/

Genes (33):
HRAS IRF2 PPP2R1A PARP3 CUL3 SPOP QKI CD22 TET2 DOT1L BRCA1 NFE2L2 MCL1 ARID1A LTK CDK6 MKNK1 FGF3 PIK3C2G MTOR U2AF1 FLT1 CHEK2 RAF1 ERBB4
NT5C2 FANCG CALR RPTOR KDM6A GNA13 SMAD4 BAP1
